Organism: Homo sapiens
Source: miEAA, NPInter precursor

microRNAs (3):
- hsa-mir-107
- hsa-mir-320a
- hsa-mir-6838

microRNA set: CALR
